ceramide 1-phosphate transport
Xenopus tropicalis, Gene Ontology annotations

The directed movement of a ceramide 1-phosphate into, out of or within a cell, or between cells, by means of some agent such as a transporter or pore.

Identifier: GO:1902389
Parent terms: is a phospholipid transport; is a ceramide transport
Aspect: biological process
Evidence codes: ISS sequence or structural similarity

Genes annotated directly (1):
- cptp (ceramide-1-phosphate transfer protein): acts upstream of or within, ISS
